# increased HMG-CoA reductase activity

Organism: Schizosaccharomyces pombe
Source: PomBase single-locus phenotype annotations

A molecular function phenotype in which the observed rate of hydroxymethylglutaryl-CoA reductase (NADPH) activity is increased.

Genes whose perturbation gives this phenotype (2):
- hmg1 (3-hydroxy-3-methylglutaryl-CoA reductase Hmg1): hmg1-FF (amino_acid_mutation, Enzyme assay data) PMID:19041767
- ins1 (INSIG domain protein): ins1delta (deletion, Enzyme assay data) PMID:19041767

Identifier: FYPO:0000253
Parent terms: is a increased catalytic activity; is a abnormal oxidoreductase activity
